# adaptive immune response based on somatic recombination of immune receptors built from immunoglobulin superfamily domains

Organism: Rattus norvegicus
Source: Gene Ontology annotations
Aspect: biological process
Evidence codes: IEA electronic annotation; ISO sequence orthology

An immune response mediated by lymphocytes expressing specific receptors for antigen produced through a somatic diversification process that includes somatic recombination of germline gene segments encoding immunoglobulin superfamily domains. Recombined receptors for antigen encoded by immunoglobulin superfamily domains include T cell receptors and immunoglobulins (antibodies) produced by B cells. The first encounter with antigen elicits a primary immune response that is slow and not of great magnitude. T and B cells selected by antigen become activated and undergo clonal expansion. A fraction of antigen-reactive T and B cells become memory cells, whereas others differentiate into effector cells. The memory cells generated during the primary response enable a much faster and stronger secondary immune response upon subsequent exposures to the same antigen (immunological memory). An example of this is the adaptive immune response found in Mus musculus.

Genes annotated directly (1):
- Tgfb1 (transforming growth factor, beta 1): involved in, IEA; ISO

Further genes annotated to more specific terms (176):
AABR07028902.1, AABR07065781.1, AABR07065789.1, AABR07065812.2, AABR07065813.1, Adam17, Aicda, Aire, Bach2, Batf, Bcl10, Bcl3, Bcl6, Btk, C1qa, C1qb, C1qc, C1r, C1s, C2, C3, C3ar1, C4a, C4b, C4bpa,
C5, Card9, Ccr6, Cd19, Cd27, Cd40, Cd40lg, Cd46, Cd46l1, Cd70, Cd74, Cd81, Cd8a, Cfb, Cfh, Cr1l, Cr2, Cracr2a, Crp, Csf2rb, Ctsc, Ctsh, Ebag9, Emp2, ENSRNOG00000062820,
ENSRNOG00000063341, ENSRNOG00000065040, ENSRNOG00000065406, ENSRNOG00000066926, ENSRNOG00000067643, ENSRNOG00000067766, ENSRNOG00000069940, ENSRNOG00000070415, ENSRNOG00000070986, Entpd7, Ephb6, Ercc1, Exo1, Exosc3, Exosc6, Fas, Fcer1a, Fcer1g, Fcer2, Fcgr1a, Fcgr2a, Fcgr2b, Fcgr3a, Fcmr, Fcrlb,
Foxp3, Gata3, Gfus, Gzmb, Hmgb1, Hprt1, Hras, Hspd1, Icam1, Igg-2a, Igh-6, Ighl4, Iglc1, Igll1, Il10, Il13ra2, Il17ra, Il18, Il18bp, Il18r1, Il2rb, Il4, Il4r, Il6, Il6r,
Il9, Il9r, Inpp5d, Irf4, Irf7, Jag1, Kdm5d, Klhl6, Lef1, Lig4, LOC102553861, LOC103692741, LOC134481532, Ly9, Lyst, Mef2c, Mill1, Mlh1, Msh2, Msh6, Mtor, Myd88, Myo1g, Nbn, Nfkb2,
Nfkbiz, Notch1, Otud5, Pcyt1a, Phb1, Pirb, Prdm16, Prf1, Prkcd, Rab27a, Relb, Rftn1, Rnf168, Rnf8, Rora, Rorc, RT1-CE16, RT1-Db1, RT1-DMa, RT1-M3-1, Sanbr, Sema4a, Slamf6, Slfn2, Snap23,
Spag6l, Spn, Stat1, Stat3, Stat4, Stat6, Stx11, Stxbp2, Swap70, Tbx21, Tlr4, Tmem98, Tnfsf13, Traf3ip2, Traf6, Treml4, Trex1, Unc13d, Ung, Vamp8, Vegfa, Xrcc4, Zbtb46, Zp2, Zp3,
Zp3r

Identifier: GO:0002460
Parent terms: is a adaptive immune response
Child terms with annotated genes: T cell mediated immunity (39); tolerance induction dependent upon immune response (6); germinal center formation (8); B cell mediated immunity (95); T-helper 1 type immune response (23); T-helper 17 type immune response (16); adaptive immune memory response involving T cells and B cells (3); primary adaptive immune response involving T cells and B cells (1)
